# positive regulation of fertilization

Organism: Sus scrofa
Source: Gene Ontology annotations
Aspect: biological process
Evidence codes: IEA electronic annotation

Any process that activates or increases the frequency, rate or extent of fertilization.

Genes annotated directly (3):
- CFAP69 (cilia and flagella associated protein 69): involved in, IEA
- LHFPL2 (LHFPL tetraspan subfamily member 2): involved in, IEA
- PRSS37 (serine protease 37): involved in, IEA

Identifier: GO:1905516
Synonyms: positive regulation of syngamy; up regulation of fertilization; up regulation of syngamy; up-regulation of fertilization; up-regulation of syngamy; upregulation of fertilization
Parent terms: is a regulation of fertilization; is a positive regulation of reproductive process
Regulates: positively regulates fertilization
